# absent eyelashes

Organism: Homo sapiens
Source: Harmonizome dataset HPO Gene-Disease Associations
Set type: phenotype
Association: gene-phenotype associations by mapping disease genes to disease phenotypes
Measurement: association by data aggregation

Lack of eyelashes. (Human Phenotype Ontology, HP_0000561)

Genes (12):
- SOX18 (SRY-box transcription factor 18)
- KRT85 (keratin 85)
- FRAS1 (Fraser extracellular matrix complex subunit 1)
- RIPK4 (receptor interacting serine/threonine kinase 4)
- MBTPS2 (membrane bound transcription factor peptidase, site 2)
- GJB2 (gap junction protein beta 2)
- GRIP1 (glutamate receptor interacting protein 1)
- FREM2 (FRAS1 related extracellular matrix 2)
- PHGDH (phosphoglycerate dehydrogenase)
- TWIST2 (twist family bHLH transcription factor 2)
- BRAF (B-Raf proto-oncogene, serine/threonine kinase)
- TP63 (tumor protein p63)

Link: http://compbio.charite.de/hpoweb/showterm?id=HP:0000561
